Gene list: MP:0008603 decreased circulating interleukin-4 level
Species: Mus musculus
Database: Enrichr library MGI Mammalian Phenotype 2017
Set type: genes associated with a phenotype

Genes (10):
Cd19, Cxcl16, Gata1, Il2, Map3k14, Nfatc2ip, Rasal3, Relb, Slc6a14, Tslp
